Organism: Homo sapiens
Source: Alliance of Genome Resources disease annotations
Evidence codes: IAGP association of genotype and phenotype; IEA electronic annotation

Associated genes (1):
- PIEZO1 (piezo type mechanosensitive ion channel component 1 (Er blood group)): implicated, IAGP | implicated via orthology, IEA based on Piezo1 (Mmu)

Disease: dehydrated hereditary stomatocytosis 1
A dehydrated hereditary stomatocytosis that has material basis in heterozygous mutation in the PIEZO1 gene on chromosome 16q24.3.
Identifier: DOID:0111576
Synonyms: dehydrated hereditary stomatocytosis 1 with or without pseudohyperkalemia and/or perinatal edema; Dehydrated Hereditary Stomatocytosis, Pseudohyperkalemia, and Perinatal Edema; DEHYDRATED HEREDITARY STOMATOCYTOSIS WITH OR WITHOUT PSEUDOHYPERKALEMIA AND/OR PERINATAL EDEMA; dehydrated hereditary stomatocytosis with or without pseudohyperkalemia and-or perinatal edema hemophagocytic lymphohistiocytosis; DHS1; familial pseudohyperkalemia 1, due to red cell leak
Parent terms: is a autosomal dominant disease; is a dehydrated hereditary stomatocytosis; is a Hyperkalemia; is a Hydrops Fetalis
